Factor: H9G332
Species: Caenorhabditis elegans
Database: GTRD 18.06
Method: at least one ChIP-seq meta-cluster of the factor in the promoter, -1000 to +100 bp from the transcription start site

Bound genes (1058):
21ur-10279, 21ur-10291, 21ur-1058, 21ur-10649, 21ur-10927, 21ur-10941, 21ur-11261, 21ur-11355, 21ur-11359, 21ur-11419, 21ur-11678, 21ur-12097, 21ur-12279, 21ur-12485, 21ur-12952, 21ur-13202, 21ur-13268, 21ur-13429, 21ur-13616, 21ur-13723, 21ur-13751, 21ur-138, 21ur-13979, 21ur-14033, 21ur-14051,
21ur-14078, 21ur-14318, 21ur-15059, 21ur-15409, 21ur-15662, 21ur-2152, 21ur-2298, 21ur-2888, 21ur-356, 21ur-4291, 21ur-4616, 21ur-4788, 21ur-5218, 21ur-5223, 21ur-5229, 21ur-5279, 21ur-5470, 21ur-5535, 21ur-5629, 21ur-5640, 21ur-6092, 21ur-6292, 21ur-6465, 21ur-6489, 21ur-6932,
21ur-7377, 21ur-753, 21ur-7544, 21ur-8258, 21ur-9016, 21ur-9572, 21ur-9650, 21ur-9818, abcf-2, ajm-1, alg-5, ani-1, ant-1.1, app-1, aqp-9, arf-6, ash-2, atp-1, atp-2, atp-3, atx-2, B0244.t1, B0244.t3, B0280.22, B0334.12,
B0350.73, B0350.t1, B0361.13, B0393.10, bath-42, bmk-1, bop-1, btbd-10, bub-3, C01C4.5, C02B4.3, C02B4.8, C02B4.t1, C02B4.t2, C02D4.10, C02D4.8, C02D4.t1, C02F12.t1, C02F5.10, C03B1.16, C04A11.t1, C04A2.11, C04A2.t1, C04C11.8, C04E7.7,
C04E7.t1, C04G6.12, C05D2.16, C05D2.17, C05E7.t3, C05G6.4, C05G6.5, C05G6.t1, C05H8.3, C06A1.9, C06E4.16, C06E4.18, C06E4.20, C06E4.t1, C07A9.14, C08B11.13, C08D8.3, C08D8.6, C08F8.9, C09H10.20, C10C6.8, C11E4.8, C11E4.t1, C11G10.3, C11G10.t1,
C14B9.13, C14B9.t2, C14F11.14, C14F11.26, C14F11.29, C14F11.31, C14F11.t1, C15C6.5, C15C6.t1, C16C10.13, C17G10.14, C18A11.13, C18A11.t1, C18A11.t2, C18F10.7, C18H7.16, C24H11.13, C24H11.2, C24H11.t1, C25F6.1, C25F6.23, C25F6.6, C25F6.t3, C25F6.t4, C26G2.7,
C26G2.t1, C27A2.10, C27A2.t1, C27H5.9, C28A5.1, C28G1.2, C28G1.8, C28G1.9, C28G1.t1, C29F7.t2, C30E1.t1, C33G3.12, C33G3.t2, C34C12.2, C34E10.10, C35B8.6, C37A2.t1, C37H5.15, C37H5.16, C37H5.5, C38C6.9, C38C6.t1, C39D10.17, C39D10.t2, C40C9.6,
C40C9.8, C40C9.t1, C40H5.13, C40H5.t1, C41C4.11, C41C4.15, C41C4.9, C42D8.14, C42D8.t1, C46C2.8, C48C5.6, C48C5.t1, C48C5.t2, C48C5.t3, C51F7.3, C51F7.4, C52E12.t1, C52E4.14, C52E4.8, C52G5.t1, C53B7.8, C53C7.6, C53C7.t3, C55B7.11, cash-1,
cct-5, cct-7, cct-8, cdc-48.1, cdt-1, ceh-99, cept-2, cert-1, cey-2, chmp-7, chst-1, citk-1, citk-2, clec-126, clsp-1, cmtr-1, cnk-1, coa-3, coh-3, col-185, col-63, cox-5B, cox-6B, cox-6C, cpf-1,
cpg-1, cpr-9, cpt-2, cul-4, cup-14, cyc-2.1, cye-1, cyp-14A4, cyp-43A1, D1046.11, D1046.6, D1046.t1, dagl-2, ddp-1, dhs-8, dpy-30, drr-2, dvc-1, E03E2.2, E03E2.t1, E03E2.t3, E04F6.6, eaf-1, ears-2, ecps-1,
eef-1A.1, eef-2, eel-1, eelo-2, egg-3, egg-4, egrh-2, eif-1, eif-1.A, eif-3.B, ekl-4, emb-1, erfa-3, exo-1, F01D5.12, F01D5.14, F01G12.15, F01G12.t1, F02D10.11, F02D10.12, F02D10.14, F02D10.t2, F02E9.5, F02H6.72, F02H6.t1,
F08G2.11, F08G2.15, F08H9.10, F08H9.14, F09B9.7, F09B9.t1, F10C1.16, F10C1.t1, F11A10.9, F12D9.18, F12D9.5, F12D9.7, F12D9.t1, F12D9.t3, F12D9.t6, F13H8.2, F14B4.t1, F14B6.3, F14B6.t1, F14B6.t2, F14B8.t1, F14F7.6, F14F7.t1, F15A8.17, F15A8.19,
F15A8.t1, F15A8.t2, F15D3.t1, F15G9.8, F15G9.t1, F15G9.t2, F17H10.8, F17H10.t1, F18C5.13, F18C5.t1, F18G5.t2, F19H8.6, F19H8.t1, F22B7.16, F22B7.t1, F23D12.t1, F23D12.t2, F25F2.1, F25H5.9, F25H9.7, F26E4.14, F26E4.16, F27C1.16, F27C1.17, F27C1.2,
F27D9.9, F28C6.11, F28F8.11, F28F8.12, F28F8.t2, F28F8.t3, F28F8.t4, F28H6.7, F28H6.9, F28H6.t1, F29C4.9, F30H5.4, F31A3.3, F31A3.7, F31B12.3, F31B12.6, F31B12.t1, F32A6.12, F32A6.t1, F32B4.t1, F32E10.10, F33D11.15, F33D11.t2, F33G12.t1, F35A5.10,
F35A5.t1, F35D11.4, F35H8.10, F35H8.t1, F36A2.9, F36H1.17, F36H12.14, F36H12.65, F36H12.66, F37F2.2, F37F2.4, F38E11.14, F38E9.7, F38E9.t1, F38G1.5, F38G1.t1, F38G1.t2, F39B2.14, F41D9.15, F41D9.6, F41D9.t2, F41D9.t4, F41H10.4, F42A10.12, F42A10.9,
F42A10.t1, F42A10.t2, F42C5.12, F42F12.14, F42F12.t1, F43A11.8, F43C9.5, F43C9.t1, F44A2.10, F44A2.t1, F44E7.17, F44E7.4, F45G2.12, F45G2.t1, F46H5.2, F47E1.13, F47E1.t1, F47G4.9, F52C9.10, F52C9.t1, F52H2.10, F52H2.t2, F54C9.12, F54C9.14, F54D10.5,
F54E7.10, F54E7.11, F54F7.t1, F54F7.t2, F55A11.10, F55A11.11, F55A11.13, F55F3.8, F55F3.t1, F55F3.t2, F55G7.1, F55G7.6, F55G7.t2, F56C3.t1, F56F3.10, F56F3.11, F56F4.10, F56F4.11, F56F4.t2, F57A8.9, F57F5.7, F57F5.t1, F58G1.11, F59A6.11, F59A7.8,
F59C12.10, F59C12.11, F59C12.7, F59C12.9, F59C12.t2, F59C12.t3, fahd-1, far-4, fbxa-106, fbxl-2, fip-1, gcy-33, gcy-35, gex-3, gfrl-1, glh-2, gpa-1, gpb-2, gpd-1, grld-1, gst-27, H06A10.3, H06A10.t1, H08J11.5, H08J11.6,
H08J11.7, H08J11.t1, H08J11.t2, H08J11.t5, H09I01.2, H09I01.4, H41C03.3, hat-1, hcp-1, hcp-3, hcp-6, hda-6, herd-1, his-42, his-67, his-68, hmg-6, hpo-29, hpo-9, hrde-1, hsf-2, hsp-16.20, hsp-6, hsp-60, hsr-9,
htz-1, hyls-1, icd-2, idpp-5, ifet-1, iff-2, ima-1, ins-39, ints-4, isw-1, K01G5.10, K02A4.4, K02A4.9, K02A4.t2, K02C4.7, K02D7.8, K02D7.t1, K03B4.2, K03B8.18, K03B8.t1, K04A8.t2, K04C2.10, K04C2.11, K04C2.t1, K04C2.t3,
K05F1.6, K05G3.t1, K06A4.13, K06A4.t1, K06G5.6, K07A1.19, K07A1.t1, K07C10.2, K07C10.5, K07C10.6, K07C10.t1, K08B5.5, K08B5.t1, K08E7.11, K08E7.12, K08E7.t1, K09A11.t1, K09C8.11, K09C8.t1, K09D9.12, K09H9.1, K09H9.7, K10C8.5, K10C8.t1, K10D2.5,
K10H10.11, K10H10.14, K11E4.10, K11E4.11, K11E4.7, K11E4.9, K11E4.t1, K11E4.t6, K11H12.12, K11H12.13, K11H12.8, K11H12.t1, K11H3.11, K11H3.9, K11H3.t2, K12H4.5, kbp-4, kin-14, kin-35, klp-19, klp-7, knl-1, kvs-3, larp-1, latd-1,
lep-2, let-630, lev-9, lgc-52, lhgd-1, lias-1, lin-53, lin-59, linc-44, lotr-1, ltd-1, M01E10.5, M01E10.t2, M02F4.12, M02F4.t1, M02F4.t2, M03C11.3, M04F3.2, M106.6, M163.11, M163.12, M163.13, M163.15, M163.20, M163.t2,
M57.t1, maph-1.2, math-33, mcm-4, mcrs-1, mex-1, mex-5, mir-2214, mir-35, mir-354, mir-36, mir-37, mir-38, mir-39, mir-40, mir-41, mir-4936, mir-51, mir-5549, mir-77, mog-4, mom-1, mpz-3, mrpl-23, mrpr-1,
mrps-28, msp-52, nas-10, nasp-1, ndk-1, ndua-8, ndub-8, nduc-2, nduf-11, nduf-9, nfm-1, nhr-255, nosr-1, npp-12, npp-19, npp-3, npp-8, nra-2, nrd-1, nrde-4, nspc-17, ntl-11, nxt-1, par-2, par-3,
pcaf-1, pck-2, pcn-1, pcrg-1, phb-2, picd-1, pigb-1, piit-1, pkd-2, plrg-1, pola-1, polh-1, ppcd-1, ppm-1.G, pqn-21, pqn-51, pqn-71, pro-1, prp-19, prp-8, R01H5.2, R01H5.t1, R04A9.t1, R04D3.14, R04D3.t2,
R04D3.t3, R04D3.t4, R04E5.13, R04E5.14, R04E5.t2, R04E5.t3, R04F11.2, R04F11.5, R04F11.t1, R05D7.3, R05D7.8, R05F9.14, R06C1.4, R09E10.15, R09E10.8, R09E10.t1, R11.t1, R11.t2, R11.t3, R11B5.3, R11B5.t2, R12E2.13, R151.11, R151.12, rab-18,
rbc-2, rbm-3.1, rbm-3.2, rde-12, rec-8, rfc-4, rheb-1, rib-2, rocf-1, rpl-13, rpl-15, rpl-18A, rpl-23, rpl-26, rpl-3, rpl-31, rpl-35, rpl-37A, rpl-38, rpl-6, rpn-9, rpoa-1, rpr-1, rps-11, rps-12,
rps-15, rps-15A, rps-17, rps-19, rps-20, rps-26, rps-27, rps-28, rps-3A, rsl-24D1, rte-1, rte-3, rte-4, rtw-5, sac-2, sas-5, scc-2, sco-1, sdhd-1, sec-15, sec-3, set-16, set-26, sgt-1, ska-3,
slc-36.1, sls-2.1, sls-2.14, sls-2.15, sls-2.16, sls-2.19, sls-2.5, sls-2.8, smgl-2, sms-2, sms-3, snpc-3.4, snr-4, sor-3, spc-1, spcs-3, spig-18, spk-1, sqd-1, sqv-3, sre-23, srh-269, srh-8, srpr-1.1, srpr-2.2,
srx-89, stn-2, sucl-2, suco-1, sup-24, sup-6, sup-7, swp-1, swsn-1, swsn-3, swsn-7, syp-5, T01B4.7, T01B4.t1, T01C1.9, T01C1.t1, T02E1.9, T03E6.13, T03E6.t1, T03F7.14, T03F7.8, T03G6.t1, T04A8.17, T04B8.5, T04D3.10,
T04D3.5, T04D3.t1, T04D3.t2, T04D3.t3, T04F8.15, T04F8.t1, T06C12.16, T06D8.11, T06D8.17, T06D8.9, T06H11.17, T06H11.18, T06H11.t2, T07H6.t2, T08A9.15, T08A9.t1, T08B2.13, T08B2.14, T08B2.t1, T08B6.64, T08G5.11, T09B4.t1, T09B4.t2, T09F5.t1, T10B10.14,
T10B10.t1, T10B10.t2, T10B5.13, T10B5.4, T10B9.11, T10B9.12, T13C5.6, T14G8.t1, T18D3.t1, T19B4.8, T19B4.9, T19C4.11, T19C4.16, T21B4.18, T21B4.19, T21B4.20, T21B4.t1, T22C1.1, T22D1.5, T22D1.8, T23F1.8, T23F1.9, T23F1.t1, T23F1.t2, T23H2.3,
T24B8.12, T24B8.7, T25B6.10, T25B6.t2, T26C11.t1, T26E3.4, T27A3.12, T27A3.9, T27A8.8, T27E9.2, T28B4.14, T28B4.t1, T28C12.t1, T28D6.10, T28D6.13, T28D6.15, T28D6.t2, T28F2.1, T28F2.t1, taf-10, tasp-1, tba-2, tbb-1, tim-1, tmem-107,
tomm-20, top-2, tsr-2, ttc-7, twk-10, twk-13, twk-5, ubc-12, ubc-9, ubq-1, ubxn-6, ufbp-1, ufd-3, uggt-2, unc-85, uncp-18, usp-4, vha-1, vig-1, vps-24, W01C9.6, W02G9.7, W02G9.t2, W02H5.11, W02H5.17,
W02H5.2, W03B1.5, W03C9.11, W03C9.5, W03C9.9, W03C9.t1, W03F8.4, W04D2.14, W04D2.7, W05B2.8, W06G6.18, W06G6.20, W06G6.t2, W08G11.6, W09C5.12, W09G10.t2, W09G10.t3, W10G11.t1, W10G11.t2, wapl-1, wdr-46, wip-1, wrt-3, wve-1, wwp-1,
xbp-1, xrep-4, Y105C5A.1268, Y105C5A.1272, Y105C5A.1276, Y105C5A.t1, Y105C5B.1415, Y105C5B.t1, Y105C5B.t2, Y105C5B.t3, Y105C5B.t4, Y106G6E.7, Y111B2A.1, Y111B2A.2, Y116A8C.9, Y116F11A.8, Y116F11A.9, Y116F11A.t1, Y17G9B.5, Y22D7AL.10, Y22D7AL.17, Y22D7AL.6, Y22D7AL.t3, Y22D7AL.t4, Y22D7AR.t1,
Y23H5B.10, Y23H5B.7, Y37A1B.334, Y37A1B.t1, Y37E11AM.2, Y37E11C.3, Y37E3.20, Y37E3.29, Y38F2AR.14, Y39A1A.29, Y39A1A.t1, Y39B6A.43, Y39G10AR.24, Y39G10AR.26, Y41D4B.4, Y43D4A.5, Y43D4A.t1, Y43D4A.t2, Y43F4A.5, Y43F4A.6, Y43F4A.t1, Y43F8C.22, Y45G12B.2, Y46E12BL.2, Y47D3A.1,
Y48G1C.8, Y49E10.32, Y49E10.t1, Y4C6B.3, Y4C6B.98, Y4C6B.t1, Y53C12A.12, Y53C12A.t1, Y53F4B.11, Y53F4B.47, Y53F4B.48, Y53F4B.58, Y53F4B.9, Y54G2A.12, Y54G2A.44, Y54G2A.45, Y54G2A.65, Y54G2A.70, Y54G2A.t2, Y54G2A.t3, Y54G2A.t5, Y54G9A.17, Y54G9A.7, Y55F3AR.2, Y55F3BR.17,
Y55F3BR.9, Y57G11C.35, Y59A8B.24, Y59E1B.5, Y59E1B.t2, Y62F5A.14, Y62F5A.15, Y62F5A.16, Y65B4BR.10, Y67A10A.14, Y69A2AR.37, Y69A2AR.41, Y69A2AR.t2, Y69A2AR.t3, Y71D11A.7, Y71F9AM.7, Y71H2AM.20, Y73B6BL.283, Y73B6BL.t1, Y73F8A.1165, Y73F8A.1171, Y73F8A.t1, Y73F8A.t4, Y74C9A.6, Y75B12B.11,
Y75B12B.12, Y75B8A.23, Y75B8A.49, Y7A5A.13, Y7A5A.16, Y7A5A.19, Y7A5A.2, Y7A5A.t1, Y7A5A.t2, Y7A5A.t3, Y7A5A.t4, Y7A9D.62, Y7A9D.63, Y7A9D.64, Y7A9D.65, Y7A9D.t1, Y81B9A.1, Y82E9BR.t1, Y92C3A.9, Y92C3A.t2, Y94H6A.3, Y9C9A.111, ZC455.14, ZC455.t1, zhp-2,
ZK1067.10, ZK1067.t1, ZK1321.4, ZK262.17, ZK262.t1, ZK265.10, ZK265.11, ZK484.10, ZK484.9, ZK507.t1, ZK546.18, ZK563.8, ZK563.t1, ZK622.1, ZK622.6, ZK622.8, ZK643.2, ZK643.5, ZK643.9, ZK678.11, ZK678.t1, ZK688.5, ZK783.8, ZK783.t1, ZK816.3,
ZK816.8, ZK816.9, ZK899.10, ZK899.9, ZK899.t1, ZK994.10, ZK994.7, ZK994.t2
